SOX12 (SRY-box transcription factor 12)
Homo sapiens, ChEA3 tissue library, brain

Content: genes co-expressed with the factor in samples of this tissue

Co-expressed genes (300):
RPS3, YBX1, ILF3, EEF1A1, MARCKSL1, TUBB, DPYSL5, SBK1, RPL18A, TCF3, JPT1, RPS28, MSI1, PABPC1, VANGL2, RACK1, HNRNPA1, MIDN, TUBB2B, RPLP0, MACROH2A2, RPSA, SMARCA4, RPL14, CD24,
PCBP2, SLC25A6, RPL27A, H3-3A, RPS14, RPS16, RPL8, FUS, HNRNPA2B1, RPL18, NONO, BAGE5, RP11-11A9.1, RGMA, RPS18, RPL30, PRMT1, MEX3A, RPL10, RPL11, RP11-349G13.2, IGF2BP1, LOC401913, LRRC75A, OR7L1P,
PAFAH1B3, RPS5, PLPPR3, RPS26, OR51A9P, PTBP1, MED15P4, RPL36, NR2F2, TRBV24OR9-2, CCR12P, RPL36A, PCGF2, TSPAN18, TRBV23OR9-2, RPL23A, KHDRBS1, ACTG1, ST8SIA2, AC073850.6, IGF2BP2, RP11-167P23.2, RPS23, RP11-11A9.2, OR5M8,
RPS17, RPS21, RPS10, BOC, FOXP4, CBX1, RP11-618I10.3, RPL19, RPS11, RP11-449D8.3, RP11-170L3.2, SNRPFP4, RPL27, EIF3L, NACA4P, DUSP21, ISYNA1, RP11-790I12.6, RP11-160C18.4, UGT2B24P, OR5G3, AC092566.1, FAM231C, EEF1A1P40, RPS17P17,
RPL28, LA16C-2F2.5, MTND5P34, RP11-448N11.1, RP11-182J1.11, NDUFA5P8, BORCS8P1, RP5-1014O16.1, UGT2A3P7, SUMO2, SLC25A1P2, RP11-421B23.2, RPL10A, OR10R2, CYCSP49, OR5H7P, RP11-326C3.4, H1-10, RPS13, RPL9P15, RP6-29D12.2, RP11-576N17.2, MRPS35P2, FTH1P9, CBX2,
CYP2A7P1, IGKV3-7, BOLA3P2, RP5-824H1.1, RP11-793L10.1, NCOR1P3, DUX4L7, TRBV25OR9-2, RPL23AP76, AC073135.7, SEPTIN14P13, SEPTIN14P3, SEPT14P9, RP11-464I4.1, TRBV22OR9-2, MN1, RP11-552J9.11, RP11-357E16.1, RP11-669M2.2, RP11-15E18.3, RPS27P18, ZFP36L1, AC068831.12, RNASE12, RP11-541H12.1,
OR6C1, RP11-1324A7.2, RP11-123G9.1, RP11-143N13.4, OR5AQ1P, RP11-507A3.1, ENPP7P13, RP5-1014O16.9, AC074033.1, AC151960.1, RP11-639F1.1, OR7H2P, CSTP2, LARP1BP3, KRTAP12-4, PRYP4, MAGEB5, RPL29, SMCO4P1, AC006022.4, RPL3, TRAJ50, RP11-397K18.1, CHEK2P5, SLC25A1P4,
UGT1A2P, UBE2V1P12, IGKV6D-41, RP11-684B2.5, ZNF861P, ZNF618, AC007967.4, RP11-747E23.1, CTB-63M22.1, RP11-298E10.1, CTD-3073N11.7, RP11-121C1.1, GPR32P1, IGHV3OR16-6, RP11-552J9.14, OR6K6, LONRF2P2, AC010184.1, USP9YP33, RP11-228O6.2, USP9YP17, FTLP18, CTD-2331H12.9, RP11-324E6.4, AC114755.2,
RP11-467L19.6, XGY1, LL22NC03-48A11.14, RP11-73B8.3, KRTAP10-8, KRTAP4-3, RP11-529O20.2, AC009237.13, RP11-510N19.3, TRBV22-1, AC006070.12, IGKV1OR2-11, IGKV1OR2-9, RP1-21P18.1, RP11-427G18.1, RP11-616M22.10, DUX4L8, RP11-23E10.5, POLR2LP1, DUX4L12, RP4-630C24.1, ELOCP15, ELOCP8, OR51H2P, EFNA2,
RP13-34L8.7, AC015818.6, TRAJ59, MTND6P1, USP9YP15, RP11-499P1.1, IGKV2D-19, NKX1-1, TRAPPC2P4, CYP46A4P, AC004386.3, RP4-799G3.1, RP11-539E17.3, RP11-1113L8.7, BTG4P1, RP4-555N2.4, RP11-406A20.5, AC053503.2, RPL22P5, RP11-226F19.1, GU182357.6, CH17-60O17.4, IGLV3-7, RP11-100N3.2, IGLV3-6,
IGLV3-32, PYY3, RP1-197J16.2, KRTAP9-11P, RP11-192B18.1, AC009892.5, RP11-136B18.1, RP1-81D8.6, DBET, RP11-31A23.1, RP11-485B17.3, RP11-638D14.1, LL0XNC01-177E8.2, AP000350.8, RP11-575M4.1, ART2BP, MRPS36P2, OR5M7P, CHCHD2P1, RP11-170L3.7, RPL35A, OR51A2, ABCD1P3, RBMY2UP, PTP4A1P5,
IGKV6D-21, RP11-776A13.4, WIZ, RP11-267M23.5, RP11-168P6.2, RP1-232L22__A.1, RP11-447E20.1, RP11-359P14.3, RP11-373D7.1, AC138623.1, OR7G2, PRR20FP, CTB-83J4.3, SMARCD1, OR2A41P, MTND3P24, RP1-20N18.4, RFPL4AP7, AC010492.4, PPBPP1, RP11-413N13.1, RP11-153F5.2, RP11-744J10.2, RP1-249C1.1, TAAR7P
